microRNA set: AGAGCCC
Species: Mus musculus
Database: miEAA, miRBase Seed family mature

microRNAs (1):
mmu-miR-292b-3p
